Disease: autosomal recessive axonal Charcot-Marie-Tooth disease with vocal cord paresis
Species: Xenopus laevis
Database: Alliance of Genome Resources disease annotations
Description: A Charcot-Marie-Tooth disease type 4 that is characterized by the absence of sensory loss with an onset age of 15 to 25 years and that has material basis in heterozygous mutation in the gene encoding heat-shock 22-kD protein-8 (HSPB8) on chromosome 12q24.
Identifier: DOID:0051028
Synonyms: Charcot-Marie-Tooth Disease Type 4A, Axonal Form; Charcot-Marie-Tooth neuropathy, axonal, with vocal cord paresis, autosomal recessive; Charcot-Marie-Tooth with vocal cord paresis; CMT2 WITH VOCAL CORD PARESIS, AUTOSOMAL RECESSIVE; NEUROPATHY, AXONAL, WITH VOCAL CORD PARESIS, AUTOSOMAL RECESSIVE
Parent terms: is a Charcot-Marie-Tooth disease type 4; is a autosomal recessive disease; is a Vocal Cord Paralysis
Evidence codes: IEA electronic annotation

Associated genes (1):
- gdap1.L (ganglioside induced differentiation associated protein 1 L homeolog): implicated via orthology, IEA based on GDAP1 (Hsa)
